diaphragm
Homo sapiens, Harmonizome dataset GeneRIF Biological Term Annotations

Set type: biological term
Association: gene-biological term associations from literature-supported statements describing functions of genes
Measurement: association by literature curation

Genes (22):
ARRB2 ATP2A1 ATP2A2 CD2AP CYP2C9 DISP1 FBXO32 FREM1 FYN IL6 IQGAP1 LMX1B LRRC7 MRC1 MYH10 NPHS1 NPHS2 PRNP TNNI3 TRPC6 WTIP ZFPM2
